Organism: Homo sapiens
Source: Harmonizome dataset GeneSigDB Published Gene Signatures
Set type: PubMedID
Association: gene-PubMedID associations by PubMedID of publication reporting gene signature
Measurement: association by data aggregation

Genes (50):
- BCLAF1 (BCL2 associated transcription factor 1)
- SGPL1 (sphingosine-1-phosphate lyase 1)
- MAPK8IP2 (mitogen-activated protein kinase 8 interacting protein 2)
- PLAGL1 (PLAG1 like zinc finger 1)
- AXIN1 (axin 1)
- NAIP (NLR family apoptosis inhibitory protein)
- HTRA2 (HtrA serine peptidase 2)
- APAF1 (apoptotic peptidase activating factor 1)
- XIAP (X-linked inhibitor of apoptosis)
- STK17A (serine/threonine kinase 17a)
- C1D (C1D nuclear receptor corepressor)
- TAX1BP1 (Tax1 binding protein 1)
- API5 (apoptosis inhibitor 5)
- CD3E (CD3 epsilon subunit of T-cell receptor complex)
- HNRNPU (heterogeneous nuclear ribonucleoprotein U)
- CASP8 (caspase 8)
- DEDD (death effector domain containing)
- PDCD4 (programmed cell death 4)
- BNIP3 (BCL2 interacting protein 3)
- DAPK3 (death associated protein kinase 3)
- CASP2 (caspase 2)
- RNF7 (ring finger protein 7)
- CASP10 (caspase 10)
- BCL2L13 (BCL2 like 13)
- EBAG9 (estrogen receptor binding site associated antigen 9)
- ELMO2 (engulfment and cell motility 2)
- SMNDC1 (survival motor neuron domain containing 1)
- CUL2 (cullin 2)
- FCMR (Fc mu receptor)
- CASP8AP2 (caspase 8 associated protein 2)
- CASP1 (caspase 1)
- RAD21 (RAD21 cohesin complex component)
- CASP6 (caspase 6)
- PDCD5 (programmed cell death 5)
- PSEN2 (presenilin 2)
- AKT1 (AKT serine/threonine kinase 1)
- SIRT1 (sirtuin 1)
- RTN4 (reticulon 4)
- MAP3K7 (mitogen-activated protein kinase kinase kinase 7)
- BAX (BCL2 associated X, apoptosis regulator)
- TAOK2 (TAO kinase 2)
- BCL2 (BCL2 apoptosis regulator)
- RELA (RELA proto-oncogene, NF-kB subunit)
- BAD (BCL2 associated agonist of cell death)
- BAG5 (BAG cochaperone 5)
- PRKAA1 (protein kinase AMP-activated catalytic subunit alpha 1)
- NOTCH2 (notch receptor 2)
- TGFB1 (transforming growth factor beta 1)
- PDCD2 (programmed cell death 2)
- UBE4B (ubiquitination factor E4B)

Set: 17804543-Table2
Study: PMID:17804543
Link: http://genesigdb.org/genesigdb/signaturedetail.jsp?signatureId=17804543-Table2
